# sterol 14-demethylase activity

Organism: Gallus gallus
Source: Gene Ontology annotations
Aspect: molecular function
Evidence codes: IEA electronic annotation

Catalysis of the reaction: a 14alpha-methyl steroid + 3 O2 + 3 reduced [NADPH-hemoprotein reductase] = a delta14 steroid + formate + 4 H+ + 4 H2O + 3 oxidized [NADPH-hemoprotein reductase].

Genes annotated directly (2):
- CYP51A1 (cytochrome P450 family 51 subfamily A member 1): enables, IEA
- CYP39A1 (cytochrome P450 family 39 subfamily A member 1): enables, IEA

Identifier: GO:0008398
Parent terms: is a oxidoreductase activity, acting on paired donors, with incorporation or reduction of molecular oxygen, reduced flavin or flavoprotein as one donor, and incorporation of one atom of oxygen; is a demethylase activity
